Organism: Candida albicans SC5314
Source: Gene Ontology annotations
Aspect: molecular function
Evidence codes: IEA electronic annotation

Genes annotated directly (1):
- HST1 (histone deacetylase): enables, IEA

GO term: histone H3K4 deacetylase activity, hydrolytic mechanism
Catalysis of the reaction: histone H3 N6-acetyl-L-lysine (position 4) + H2O = histone H3 L-lysine (position 4) + acetate. This reaction represents the removal of an acetyl group from lysine at position 4 of the histone H3 protein.
Identifier: GO:1990162
Synonyms: histone H3-K4 deacetylase activity
Parent terms: is a histone H3K deacetylase activity; is a histone deacetylase activity, hydrolytic mechanism
